Gene list: PMC7299312-pgen.1008601.s013.xlsx-UP E P NUP Endo 1 EndoIV-Unnamed 1
Species: Homo sapiens
Database: Enrichr library Rummagene signatures
Study: PMC7299312
Set type: gene sets mined from supplementary tables of open-access papers
Resource: https://rummagene.com/

Labelled up (47):
ABTB2, ACTC1, ADAMTS9, ADCY1, APOO, ATP13A3, B3GNT2, CADM1, CCDC167, CD83, CLEC2D, CNKSR2, EOGT, F3, GLB1L2, GMFG, GPR155, HSD17B6, HTRA1, IGFBP4, ITGA5, JMY, KDR, KIAA0040, LGR4,
LMOD1, MCAM, MCOLN1, NPR1, PCDH19, PGRMC2, PTS, SERINC5, SLC2A1, SLC41A2, SMS, SNX10, SPON2, TGFB2, TLN2, TM4SF1, TSPAN12, TSPAN13, TUT7, UCP2, UPP1, WIPF1
